Organism: Mus musculus
Source: Alliance of Genome Resources disease annotations
Evidence codes: IEA electronic annotation

Associated genes (2):
- Prss56 (serine protease 56): implicated via orthology, IEA based on prss56 (Dre)
- Fbn1 (fibrillin 1): implicated via orthology, IEA based on fbn1 (Dre)

Further genes annotated to more specific terms (55):
Adora2a, Arr3, Bmp4, C1qtnf5, Cabp4, Cacna1f, Chn1, Col1a1, Col2a1, Colec11, Cpsf1, E330023G01Rik, Foxl2, Gnat1, Gnb3, Gpr179, Grk1, Grm6, Gucy2e, Gzf1, H2-Ab1, Hgf, Igf1, Lama2, Loxl3,
Lrit3, Lrp2, Lrpap1, Lum, Mafb, Mfrp, Mmp2, Myrf, Nog, Nyx, P4ha2, Parl, Pax6, Pde6b, Primpol, Rasgrf1, Rho, Sag, Sall4, Sco2, Slc24a1, Slc39a5, Slitrk6, Trpm1, Trpv3,
Vdr, Vps13a, Vps13b, Vps13c, Zfp644

Disease: refractive error
Deviations from the average or standard indices of refraction of the eye through its dioptric or refractive apparatus.
Identifier: DOID:9835
Synonyms: ametropia; ametropias; refractive disorder; refractive disorders; refractive errors
Parent terms: is a eye disease
Child terms with annotated genes: myopia (45); hyperopia (11)
